# LENG9 human tf ARCHS4 coexpression

Organism: Homo sapiens
Source: Enrichr library ARCHS4 TFs Coexp
Set type: genes whose expression correlates most with the named gene across public RNA-seq samples
Resource: http://amp.pharm.mssm.edu/archs4

Genes (299):
MAP6, RPL37, YIPF4, RP11-341N2.5, CMB9-22P13.1, ANO8, RP11-397E7.1, CFAP74, HNRNPA1P40, SLC60A2P1, RPS29, NEDD8, RPL34, VDAC1P8, RP11-26H16.1, RPS2P1, ZNF785, ZNF580, RP11-36C20.1, RPL34P1, RPS15AP40, HERC2P5, FIMP1, SPINK9, RP11-398J16.1,
ATP5F1E, RNF122, NDUFA2, RNF207, EMX2, TMEM200B, RP11-809N15.3, NAT14, RP5-878I13.1, LCMT2, CAMK2N2, RP11-147I11.1, SINHCAFP3, DTX3, ZFHX2, SNRNP35, AL132640.1, CCDC24, AB019441.29, SLC26A8, RND2, RPL6P30, CIMIP2A, NICOL1, CEP290,
RP11-415I12.1, RPL37A, MSI1, FAM133DP, SOX12, LYLDT1, SIX3, RP11-179A10.2, SVBP, H3P12, ARL3, RPAIN, COX7C, GAL3ST4, CTB-63M22.1, CNNM2, CTD-3107M8.2, RP11-34P1.2, UQCRBP1, RPS20P24, PGM5P2, SBK1, NDUFA3, GNRHR2, RPS15AP38,
RPL27AP5, ZFP14, RP5-890O15.3, SHOX, RPL17P20, RPL21P10, RPL21P18, LIPH, DNASE1, MMACHC, RPS8P10, PPDPF, RP11-83M16.1, NKD2, RPL7AP71, AC105402.2, RPS18P12, RPS15P9, CCDC74A, MVK, NSUN5P2, FOXH1, DYNLT2B, RP11-366M4.17, CHST8,
RPS4XP20, RPS18P9, AC111155.1, ZNF283, RPS15AP12, RP11-563H6.1, RPL24P8, PHF14, RPL31P11, RP4-738P11.4, GFOD2, LRRIQ1, RP11-67P15.1, MRPL52, EFS, RPL21P135, RP11-9D8.1, AC005786.3, TRIM73, YIPF2, IGHVII-30-43, RP4-682E18.1, HINT1, ELAVL3, RP3-393E18.1,
RP11-94D20.1, CHRNE, SOX2, RP11-170M17.2, HSD11B1L, RPL21P13, DDAH2, PCDHA13, RP11-83J16.3, RPL13, NPIPB15, CTD-2218G20.1, CCDC184, RTN4R, CACNB3, RILPL1, CTD-2086L14.1, NPIPA3, AC073065.3, RP1-52D1.1, RPL36AP40, RPL31P61, AC104843.3, MYO6, RPS27P25,
RTF1, MAB21L3, RP11-283C24.2, ZBTB8B, RPS19, DALRD3, RP11-92K2.2, RPL36AP39, COMMD6, BTBD7P1, HES4, HMGB1P10, LHX2, MGC2752, RP11-247I13.3, C1orf122, RPL35A, SCRT1, AC074019.2, RPS3AP47, RPL13P, COMMD4, KLHL35, NPM1P40, EEF1GP4,
CNIH2, ARK2C, NDUFV3, RP1-22N22.1, RP11-244J10.1, GDF11, ZNF26, RP11-383G10.3, ZNF302, RPS27P14, CDKN1C, HNRNPA1P54, RP11-624L12.1, RP11-195C7.2, AC096649.1, RP11-796G6.1, RPL34P34, RP11-1O7.1, METRN, RPS24P18, GJD2, RP11-473P24.2, PCDH11Y, RP11-156F23.2, LHX5,
FBXL18, RP11-302F12.1, PRRG3, RP11-983G14.3, RPL3P13, MEX3A, RPL36AP55, RPL36, RP3-423B22.5, RP11-275I14.2, MSRB2, CCNI2, GPC2, RPLP0P2, RP11-51O6.1, CTXN1, HERC2P8, RP11-144L1.8, CTD-3214H19.12, NACA4P, RPL17P37, RP11-44M6.3, RP4-535B20.2, RPL17, AC008686.1,
MTND3P25, H3P36, RP11-325O24.5, VPS37D, AC004019.10, DYDC1, RPL13AP3, BRI3, ECI1, COX7BP1, C17orf67, RPS28, RP11-315D16.2, AC006509.7, NACAD, AC069154.4, LRRC73, UBL5, RP11-542C16.2, RP11-156G14.6, RPSAP20, RP11-377K22.2, FO538757.1, MTND1P23, CICP27,
RP4-778K6.1, LPAL2, RP11-296O14.1, RPL17P25, RPL36A, RADIL, RPL5P12, CEACAM22P, SOX3, GTF2IP1, HES5, RPL27AP8, RP11-366M4.2, RIC8B, CENPV, ZNF793, RP11-793K1.1, RPS20P2, RPL3P4, RPL37P6, CFAP251, RPS4XP11, RP11-573G6.2, FUZ, RPS19P1,
FAM133CP, CHRNA7, RP11-61F5.1, RP11-64K12.1, CTD-2270N23.1, RPL21, AL354828.2, ZC3H8, RPL34P26, RPS15AP11, RP11-20O24.4, AC092933.4, CCNB3P1, PRDM16, RP11-254A17.1, HYPK, SETD6, RPL9P28, AC007365.4, RPS8, RP11-507E23.1, CAPN12, RP11-8P13.1, RPS7P14
